Organism: Mus musculus
Source: Gene Ontology annotations
Aspect: molecular function
Evidence codes: IBA biological aspect of ancestor; IDA direct assay; IEA electronic annotation; ISO sequence orthology

Genes annotated directly (5):
- Mc1r: enables, IDA PMID:18292087; IEA; ISO
- Mc2r: enables, IEA
- Mc3r: enables, IEA; ISO
- Mc4r: enables, IDA PMID:9454589; IEA; ISO
- Mc5r: enables, IEA; IBA; ISO

Further genes annotated to more specific terms (1):
Oprm1

GO term: melanocortin receptor activity
Combining with melanocortin to initiate a change in cell activity.
Identifier: GO:0004977
Parent terms: is a G protein-coupled peptide receptor activity
Child terms with annotated genes: corticotropin receptor activity (5); beta-endorphin receptor activity (1); melanocyte-stimulating hormone receptor activity (4)
